# PANC1005 PANCREAS

Organism: Homo sapiens
Source: Enrichr library Cancer Cell Line Encyclopedia
Set type: genes highly expressed in a cancer cell line relative to other lines
Resource: https://portals.broadinstitute.org/ccle/home

Genes (32):
LOC100507575, PGBD4, XK, CST6, HS3ST1, FER1L4, MESP1, FAM66C, MAGIX, MYH16, WNT3, FTCDNL1, CYSRT1, RNF39, IFIT2, PSORS1C2, SERPINB9P1, SPOP, EPHX3, FOXL1, HEXA-AS1, PSORS1C1, SAMD12, CYB5R5, SFTA2,
DHDH, MUC4, OASL, TMUB2, MAP2K1, TSPYL3, LOC100506860
